Disease: autosomal recessive cutis laxa type IIE
Species: Rattus norvegicus
Database: Rat Genome Database disease ontology annotations
Description: A cutis laxa characterized by connective tissue features, including generalized cutis laxa and inguinal hernia, craniofacial dysmorphology, variable mild heart defects, and prominent skeletal features, including craniosynostosis, short stature, brachydactyly, clinodactyly, and syndactyly and that has material basis in homozygous mutation in the LTBP1 gene on chromosome 2p22.3.
Identifier: DOID:0061406
Synonyms: ARCL2E; CUTIS LAXA, AUTOSOMAL RECESSIVE, TYPE 2E
Parent terms: is a autosomal recessive cutis laxa type II classic type
Evidence codes: ISO sequence orthology

Genes annotated directly (1):
- Ltbp1 (latent transforming growth factor beta binding protein 1): ISO from OMIM; ISO from ClinVar PMID:25741868
